Structure: 4th branchial pouch endoderm
Species: Mus musculus
Database: Alliance of Genome Resources curated wild-type expression
Identifier: EMAPA:16767
Parent terms: is a branchial pouch endoderm; part of 4th branchial pouch
Aspect: anatomical structure

Genes expressed here (10):
- Pax1 (paired box 1): (TS17, RNA in situ) PMID:12223417
- Ptch1 (patched 1): (TS19, RNA in situ) PMID:15680353
- Gata3 (GATA binding protein 3): (TS17, RNA in situ) PMID:22087235
- Fgf4 (fibroblast growth factor 4): (TS17, RNA in situ) PMID:1618140
- Fgf15 (fibroblast growth factor 15): (TS16, RNA in situ) PMID:15081372
- Fgf8 (fibroblast growth factor 8): (TS17, RNA in situ) PMID:15680353
- Hoxa3 (homeobox A3): (TS17, RNA in situ) PMID:7635047
- Sox2 (SRY (sex determining region Y)-box 2): (TS17, RNA in situ) PMID:22087235
- Tbx1 (T-box 1): (TS19, knock-in reporter) PMID:11971873; (TS17, knock-in reporter) PMID:11971873; 1 more
- Pbx1 (pre B cell leukemia homeobox 1): (TS16, immunohistochemistry) PMID:15581866
